Gene set: Adipose-L2-hSMC1
Species: Homo sapiens
Database: Enrichr library Azimuth 2023
Set type: marker genes of a cell type
Resource: https://azimuth.hubmapconsortium.org/

Genes (9):
- ACTA2 (actin alpha 2, smooth muscle)
- CARMN (cardiac mesoderm enhancer-associated non-coding RNA)
- KCNAB1 (potassium voltage-gated channel subfamily A regulatory beta subunit 1)
- KCNMA1 (potassium calcium-activated channel subfamily M alpha 1)
- RCAN2 (regulator of calcineurin 2)
- RGS6 (regulator of G protein signaling 6)
- RYR2 (ryanodine receptor 2)
- SORBS2 (sorbin and SH3 domain containing 2)
- TAGLN (transgelin)
